Organism: Candida parapsilosis CDC317
Source: Gene Ontology annotations
Aspect: biological process
Evidence codes: IEA electronic annotation

Genes annotated directly (1):
- CPAR2_603160 (tyrosine--tRNA ligase): acts upstream of or within, IEA

GO term: tyrosyl-tRNA aminoacylation
The process of coupling tyrosine to tyrosyl-tRNA, catalyzed by tyrosyl-tRNA synthetase. The tyrosyl-tRNA synthetase is a class-I synthetase. The activated amino acid is transferred to the 2'-OH group of a tyrosine-accetping tRNA. The 2'-O-aminoacyl-tRNA will ultimately migrate to the 3' position via transesterification.
Identifier: GO:0006437
Parent terms: is a tRNA aminoacylation for protein translation
